response to estradiol
Homo sapiens, Harmonizome dataset GO Biological Process Annotations 2023

Any process that results in a change in state or activity of a cell or an organism (in terms of movement, secretion, enzyme production, gene expression, etc.) as a result of stimulus by estradiol, a C18 steroid hormone hydroxylated at C3 and C17 that acts as a potent estrogen. (Gene Ontology, GO_0032355)

Link: http://amigo.geneontology.org/amigo/term/GO_0032355
Set type: biological process
Association: gene-biological process associations from curated gene annotations
Measurement: association by literature curation

Genes (32):
- ANXA1 (annexin A1)
- CCDC62 (coiled-coil domain containing 62)
- CRHBP (corticotropin releasing hormone binding protein)
- CSN1S1 (casein alpha s1)
- CTNNB1 (catenin beta 1)
- EGFR (epidermal growth factor receptor)
- ESR1 (estrogen receptor 1)
- FOXA1 (forkhead box A1)
- GH1 (growth hormone 1)
- GPER1 (G protein-coupled estrogen receptor 1)
- H2AZ1 (H2A.Z variant histone 1)
- KAT5 (lysine acetyltransferase 5)
- LCOR (ligand dependent nuclear receptor corepressor)
- MIMS2 (mitochondrial inner membrane structural 2)
- MYOD1 (myogenic differentiation 1)
- MYOG (myogenin)
- NCOA3 (nuclear receptor coactivator 3)
- NRIP1 (nuclear receptor interacting protein 1)
- POU4F1 (POU class 4 homeobox 1)
- POU4F2 (POU class 4 homeobox 2)
- RAMP3 (receptor activity modifying protein 3)
- RUVBL2 (RuvB like AAA ATPase 2)
- SFRP1 (secreted frizzled related protein 1)
- SOCS2 (suppressor of cytokine signaling 2)
- SSTR1 (somatostatin receptor 1)
- SSTR2 (somatostatin receptor 2)
- STAT3 (signal transducer and activator of transcription 3)
- STAT5B (signal transducer and activator of transcription 5B)
- STRN3 (striatin 3)
- TGFB1 (transforming growth factor beta 1)
- WNT8B (Wnt family member 8B)
- ZNF703 (zinc finger protein 703)
